GO term: glycerol catabolic process
Species: Bos taurus
Database: Gene Ontology annotations
Description: The chemical reactions and pathways resulting in the breakdown of glycerol, 1,2,3-propanetriol, a sweet, hygroscopic, viscous liquid, widely distributed in nature as a constituent of many lipids.
Identifier: GO:0019563
Synonyms: glycerol breakdown; glycerol catabolism; glycerol degradation
Parent terms: is a glycerol metabolic process; is a alditol catabolic process
Aspect: biological process
Evidence codes: IBA biological aspect of ancestor; IEA electronic annotation

Genes annotated directly (1):
- TKFC (triokinase and FMN cyclase): involved in, IBA

Genes annotated directly: involved in, IEA (4):
GK, GK2, GK5, GPD2
